Gene set: nucleotide-excision repair (GO:0006289)
Species: Caenorhabditis elegans
Database: WormEnrichr library GO Biological Process AutoRIF Predicted zscore
Set type: genes predicted for the term from their co-expression with genes already linked to it

Genes (200):
rmh-1, inx-22, dom-3, cyk-4, ced-9, ctf-4, mrg-1, fcd-2, klp-19, snpc-1.2, wapl-1, sgo-1, ced-2, bath-30, ssup-72, W03C9.2, gei-14, rbbp-5, nse-4, brc-1, pig-1, rad-51, mig-5, cep-1, F26G1.1,
F55H2.7, fbxa-206, meg-2, memi-2, brf-1, hira-1, smc-4, ctnb-1, ccep-97, ztf-8, hpo-40, F56D2.2, ani-2, citk-2, ifet-1, cpb-3, psf-3, mut-7, C50E3.5, act-2, memi-1, sin-3, isw-1, C50B6.3, Y37E11AL.3,
wdr-5.3, mcm-10, F07H5.10, plk-1, rfc-1, thoc-2, ari-1.4, dsb-2, vrk-1, T13F2.6, rcor-1, ani-1, nfx-1, F35G12.5, ints-7, suds-3, nasp-2, syp-5, hop-1, cdt-2, pola-1, har-2, glh-3, dna-2, spd-2,
W05F2.6, T24D1.2, rfc-3, ulp-1, wee-1.3, cdc-25.1, ztf-1, Y119C1A.1, F46B6.5, C08H9.16, set-14, wago-1, scc-1, cec-10, daf-18, smgl-2, bath-2, snpc-4, mip-2, trul-1, Y43E12A.3, clsp-1, nop-1, nyn-2, F26A1.1,
mbtr-1, npp-10, efl-1, F23D12.2, usp-48, C50F2.2, nse-1, C08F8.3, mex-5, mip-1, set-24, gln-6, knl-2, supr-1, hsr-9, polq-1, xpf-1, smc-6, rpb-3, hcp-4, him-1, dnsn-1, aap-1, C49F5.6, fsn-1,
sas-5, D1044.6, tim-1, F57C9.4, secs-1, lotr-1, mre-11, nefr-1, sumv-1, usp-46, zif-1, swah-1, sas-6, icp-1, ZK809.5, exo-1, W06B4.1, mes-4, nmy-2, D2030.8, duo-3, gon-4, egc-2, set-5, C16C8.12,
swsn-7, zen-4, lex-1, F52B5.2, smc-5, rae-1, dog-1, jhdm-1, oops-1, deps-1, Y50D4C.6, rad-54.L, K09E3.7, orc-1, H04D03.2, athp-2, Y50D4A.1, unc-59, asps-1, msh-5, R06C7.2, glp-1, C13G5.2, fem-3, sna-2,
tdpt-1, eri-1, set-21, lin-54, rga-3, pold-1, R119.1, dscc-1, msh-6, gei-6, inx-14, hcp-6, drsh-1, sun-1, rtel-1, tcab-1, orc-4, rsa-2, gld-3, chk-1, tbp-1, hrpk-2, F55A11.4, rpap-2, F48A11.4
